# Exc L5-6 FEZF2 OR1L8 - Brain

Organism: Homo sapiens
Source: Enrichr library HuBMAP ASCTplusB augmented 2022
Set type: marker genes of a cell type
Resource: https://hubmapconsortium.github.io/ccf-asct-reporter/

Genes (104):
- ABHD2 (abhydrolase domain containing 2, acylglycerol lipase)
- ACOX1 (acyl-CoA oxidase 1)
- AGFG2 (ArfGAP with FG repeats 2)
- ANKRD28 (ankyrin repeat domain 28)
- APOE (apolipoprotein E)
- ATG2B (autophagy related 2B)
- AUH (AU RNA binding methylglutaconyl-CoA hydratase)
- BBS2 (Bardet-Biedl syndrome 2)
- BMAL1 (basic helix-loop-helix ARNT like 1)
- C17orf107 (chromosome 17 open reading frame 107)
- CDS2 (CDP-diacylglycerol synthase 2)
- CIPC (CLOCK interacting pacemaker)
- CKMT2 (creatine kinase, mitochondrial 2)
- COL16A1 (collagen type XVI alpha 1 chain)
- COQ8A (coenzyme Q8A)
- CRY2 (cryptochrome circadian regulator 2)
- CYP27A1 (cytochrome P450 family 27 subfamily A member 1)
- CYP2T1P (cytochrome P450 family 2 subfamily T member 1, pseudogene)
- ENDOD1 (endonuclease domain containing 1)
- F3 (coagulation factor III, tissue factor)
- FAXDC2 (fatty acid hydroxylase domain containing 2)
- FBXL22 (F-box and leucine rich repeat protein 22)
- FBXO31 (F-box protein 31)
- FBXW4 (F-box and WD repeat domain containing 4)
- GPD2 (glycerol-3-phosphate dehydrogenase 2)
- HAGH (hydroxyacylglutathione hydrolase)
- HEATR5B (HEAT repeat containing 5B)
- HIPK1 (homeodomain interacting protein kinase 1)
- HIPK3 (homeodomain interacting protein kinase 3)
- HMOX2 (heme oxygenase 2)
- HSBP1L1 (heat shock factor binding protein 1 like 1)
- HSD17B6 (hydroxysteroid 17-beta dehydrogenase 6)
- HTT (huntingtin)
- IL17RE (interleukin 17 receptor E)
- ITGB4 (integrin subunit beta 4)
- ITPKB (inositol-trisphosphate 3-kinase B)
- KLF13 (KLF transcription factor 13)
- LDHD (lactate dehydrogenase D)
- LGR6 (leucine rich repeat containing G protein-coupled receptor 6)
- LNPEP (leucyl and cystinyl aminopeptidase)
- LOC101927439 (uncharacterized LOC101927439)
- LOC105374392 (uncharacterized LOC105374392)
- LOC105377183 (uncharacterized LOC105377183)
- MAGIX (MAGI family member, X-linked)
- MAP3K5 (mitogen-activated protein kinase kinase kinase 5)
- MAPK1 (mitogen-activated protein kinase 1)
- MAPKBP1 (mitogen-activated protein kinase binding protein 1)
- MFSD6 (major facilitator superfamily domain containing 6)
- NCOA1 (nuclear receptor coactivator 1)
- NIPAL3 (NIPA like domain containing 3)
- NR1D2 (nuclear receptor subfamily 1 group D member 2)
- OGFRL1 (opioid growth factor receptor like 1)
- OSBPL2 (oxysterol binding protein like 2)
- PATJ (PATJ crumbs cell polarity complex component)
- PCGF5 (polycomb group ring finger 5)
- PDE4DIP (phosphodiesterase 4D interacting protein)
- PHLPP1 (PH domain and leucine rich repeat protein phosphatase 1)
- PIK3IP1 (phosphoinositide-3-kinase interacting protein 1)
- PKP4 (plakophilin 4)
- PLA2G10 (phospholipase A2 group X)
- PPIP5K1 (diphosphoinositol pentakisphosphate kinase 1)
- PPM1B (protein phosphatase, Mg2+/Mn2+ dependent 1B)
- PPP2R5A (protein phosphatase 2 regulatory subunit B'alpha)
- PTPN4 (protein tyrosine phosphatase non-receptor type 4)
- RAB37 (RAB37, member RAS oncogene family)
- RASGRP1 (RAS guanyl releasing protein 1)
- RASL11A (RAS like family 11 member A)
- RBSN (rabenosyn, RAB effector)
- RELCH (RAB11 binding and LisH domain, coiled-coil and HEAT repeat containing)
- RETREG2 (reticulophagy regulator family member 2)
- RGS9 (regulator of G protein signaling 9)
- RMND5A (required for meiotic nuclear division 5 homolog A)
- RNF103 (ring finger protein 103)
- SAMD13 (sterile alpha motif domain containing 13)
- SAMD4A (sterile alpha motif domain containing 4A)
- SEC14L2 (SEC14 like lipid binding 2)
- SELENOP (selenoprotein P)
- SERGEF (secretion regulating guanine nucleotide exchange factor)
- SFXN5 (sideroflexin 5)
- SLC52A3 (solute carrier family 52 member 3)
- SNRK (SNF related kinase)
- SNTA1 (syntrophin alpha 1)
- SPTAN1 (spectrin alpha, non-erythrocytic 1)
- SPTBN1 (spectrin beta, non-erythrocytic 1)
- ST6GALNAC1 (ST6 N-acetylgalactosaminide alpha-2,6-sialyltransferase 1)
- STIM1 (stromal interaction molecule 1)
- TESK2 (testis associated actin remodelling kinase 2)
- TEX2 (testis expressed 2)
- TFEB (transcription factor EB)
- THEM5 (thioesterase superfamily member 5)
- TJP2 (tight junction protein 2)
- TNS3 (tensin 3)
- TOGARAM1 (TOG array regulator of axonemal microtubules 1)
- TRAK2 (trafficking kinesin protein 2)
- UBR3 (ubiquitin protein ligase E3 component n-recognin 3)
- USP46 (ubiquitin specific peptidase 46)
- UST (uronyl 2-sulfotransferase)
- VPS13D (vacuolar protein sorting 13 homolog D)
- VPS50 (VPS50 subunit of EARP/GARPII complex)
- VWA2 (von Willebrand factor A domain containing 2)
- VWA8 (von Willebrand factor A domain containing 8)
- WDR7 (WD repeat domain 7)
- ZBTB47 (zinc finger and BTB domain containing 47)
- ZHX3 (zinc fingers and homeoboxes 3)
